# PMC11015656__F1

Organism: Homo sapiens
Source: Harmonizome dataset PFOCR Pathway Figure Associations 2024
Set type: pathway
Association: protein-pathway associations extracted from figures in published literature
Measurement: association by literature curation

Mechanistic insights and the clinical prospects of targeted therapies for glioblastoma: a comprehensive review (Pathway Figure Optical Character Recognition, )

Genes (10):
DEPTOR, EGF, EGFR, HGF, HIF1A, IDH1, MGMT, PTEN, RHO, SRC

Study: PMC11015656
Link: https://pfocr.wikipathways.org/figures/PMC11015656__F1.html
